# Hernia, Femoral

Organism: Homo sapiens
Source: DisGeNET, all sources
Class: Acquired Abnormality

Score 0.1 to 0.3 (18):
- ATP7A (ATPase copper transporting alpha)
- COL1A1 (collagen type I alpha 1 chain)
- COL1A2 (collagen type I alpha 2 chain)
- COL2A1 (collagen type II alpha 1 chain)
- SLC26A2 (solute carrier family 26 member 2)
- DVL1 (dishevelled segment polarity protein 1)
- DVL3 (dishevelled segment polarity protein 3)
- FANCB (FA complementation group B)
- FZD2 (frizzled class receptor 2)
- SMAD4 (SMAD family member 4)
- TBX1 (T-box transcription factor 1)
- WNT5A (Wnt family member 5A)
- TRIP11 (thyroid hormone receptor interactor 11)
- ADAMTS2 (ADAM metallopeptidase with thrombospondin type 1 motif 2)
- PTDSS1 (phosphatidylserine synthase 1)
- EHMT1 (euchromatic histone lysine methyltransferase 1)
- SLC2A10 (solute carrier family 2 member 10)
- DIS3L2 (DIS3 like 3'-5' exoribonuclease 2)

UMLS: C0019288
